FAM74A1 (Homo sapiens): relations recorded in curated interaction databases

FAM74A1 interacts with ID3 (IntAct/BioGRID) [PMID 25416956]; PHC2 (IntAct/BioGRID) [PMID 25416956].